mitochondrial tyrosyl-tRNA aminoacylation
Canis lupus familiaris, Gene Ontology annotations

The process of coupling tyrosine to tyrosyl-tRNA in a mitochondrion, catalyzed by tyrosyl-tRNA synthetase. In tRNA aminoacylation, the amino acid is first activated by linkage to AMP and then transferred to either the 2'- or the 3'-hydroxyl group of the 3'-adenosine residue of the tRNA.

Identifier: GO:0070184
Parent terms: is a tyrosyl-tRNA aminoacylation; is a tRNA aminoacylation for mitochondrial protein translation
Aspect: biological process
Evidence codes: IBA biological aspect of ancestor

Genes annotated directly (1):
- A0A8I3PSZ3: involved in, IBA
